NST1 (AT2G46770) (part 1 of 4)
Arabidopsis thaliana, AGRIS AtRegNet

DAP-seq targets, PMID 27203113 (8744):
3BETAHSD/D1, 3xHMG-box1, 4CL1, 4CL2, 4CL3, 4CL5, 4CL8, 5-FCL, 5PTASE11, 5PTase12, 5PTase14, A/N-InvC, A/N-InvD, A/N-InvF, A7, AAE12, AAE15, AAH, AAO2, AAP3, AAP4, AAP5, AAP6, AAR3, AATP1,
ABA3, ABAP1, ABCA1, ABCA2, ABCA3, ABCA4, ABCA5, ABCA6, ABCA7, ABCA8, ABCA9, ABCB1, ABCB11, ABCB12, ABCB14, ABCB17, ABCB18, ABCB19, ABCB2, ABCB21, ABCB3, ABCB7, ABCB9, ABCC1, ABCC10,
ABCC11, ABCC12, ABCC13, ABCC14, ABCC2, ABCC3, ABCC4, ABCC6, ABCC7, ABCD1, ABCD2, ABCE3, ABCF4, ABCG10, ABCG11, ABCG15, ABCG16, ABCG17, ABCG18, ABCG19, ABCG2, ABCG23, ABCG24, ABCG29, ABCG3,
ABCG31, ABCG33, ABCG35, ABCG38, ABCG39, ABCG4, ABCG41, ABCG42, ABCG6, ABCG8, ABCG9, ABCI12, ABCI14, ABCI16, ABCI20, ABCI9, ABF1, ABF4, ABH1, ABI4, ABIL1, ABIL3, ABO5, ABO6, ABS2,
ACA2, ACA9, ACAT2, ACBP3, ACC2, ACD2, ACHT4, ACL5, ACLB-2, ACO1, ACO2, ACOS5, ACP1, ACR3, ACR8, ACS, ACS11, ACS2, ACS4, ACS5, ACS7, ACS8, ACS9, ACT7, ACT9,
ACX6, ACYB-2, ADAP, ADC2, ADF4, ADF5, ADF6, ADF9, ADK1, ADL6, ADPG1, ADR1, ADS1, ADS4, AE7, AFO, AFP3, AGAL2, AGC1.5, AGC1.7, AGC2-1, AGD1, AGD13, AGD15, AGD2,
AGD8, AGF1, AGK2, AGL102, AGL103, AGL105, AGL21, AGL23, AGL41, AGL44, AGL50, AGL51, AGL52, AGL56, AGL6, AGL79, AGL8, AGL82, AGL83, AGL86, AGL87, AGL89, AGL92, AGL94, AGL95,
AGL97, AGO3, AGO7, AGP1, AGP12, AGP14, AGP16, AGP18, AGP19, AGP20, AGP21, AGP22, AGP27, AGP3, AGP41, AGP5, AGP6, AGT, AHL1, AHL18, AIB, AIG1, AIRP1, AIRP2, AK-HSDH I,
AKN2, AL3, AL7, ALATS, ALDH10A8, ALDH2B4, ALDH3F1, ALDH5F1, ALE2, ALF4, ALG10, ALMT1, ALP, ALPHA-SNAP1, ALY1, ALY3, AME3, AMR1, AMSH3, AMT1;3, AMT1;4, AMT2, AMY1, AMY2, AMY3,
ANAC026, ANAC087, ANK, ANNAT3, ANNAT4, ANNAT7, ANX2, AO1, AO4, AOR, AOX1A, AOX1B, AOX1C, AOX2, AP19, AP4.3A, APC1, APC4, APEM9, APG5, APG8A, APG9, APK2A, APK2B, APL,
APRR2, APRR4, APRR8, APS2, APT4, APT5, APTX, APX3, APX5, APX6, APY1, AR192, AR781, ARA4, ARAB-1, ARABIDILLO-1, ARAC5, ARAD2, ARCK1, ARD3, ARD4, ARF1, ARF10, ARF11, ARF16,
ARF23, ARFA1D, ARG1, ARGAH1, ARI10, ARI12, ARI13, ARI14, ARI16, ARI6, ARI9, ARLA1B, ARO1, ARO2, ARO3, ARP2, ARP9, ARPC1A, ARPC1B, arpc2b, ARPC3, ARR3, ARR6, ARR7, ARR9,
ARV1, ARV2, AS2, ASE2, ASE3, ASHR2, ASL1, ASML2, ASN3, ASPG1, ASPGA1, AST91, ASY2, ASY3, AT-HSFA5, AT1G01130, AT1G01180, AT1G01305, AT1G01320, AT1G01390, AT1G01453, AT1G01500, AT1G01540, AT1G01570, AT1G01630,
AT1G01660, AT1G01670, AT1G01770, AT1G02020, AT1G02070, AT1G02080, AT1G02380, AT1G02460, AT1G02540, AT1G02570, AT1G02575, AT1G02630, AT1G02650, AT1G02670, AT1G02710, AT1G02760, AT1G02830, AT1G02990, AT1G03010, AT1G03020, AT1G03050, AT1G03070, AT1G03103, AT1G03106, AT1G03320,
AT1G03390, AT1G03400, AT1G03440, AT1G03457, AT1G03506, AT1G03515, AT1G03540, AT1G03610, AT1G03620, AT1G03660, AT1G03670, AT1G03720, AT1G03730, AT1G03920, AT1G03990, AT1G04090, AT1G04150, AT1G04360, AT1G04380, AT1G04457, AT1G04500, AT1G04501, AT1G04570, AT1G04670, AT1G04720,
AT1G04890, AT1G04910, AT1G04990, AT1G05020, AT1G05085, AT1G05150, AT1G05270, AT1G05320, AT1G05510, AT1G05540, AT1G05562, AT1G05675, AT1G05700, AT1G05870, AT1G05920, AT1G05960, AT1G05990, AT1G06020, AT1G06148, AT1G06170, AT1G06340, AT1G06370, AT1G06500, AT1G06890, AT1G06900,
AT1G06923, AT1G07050, AT1G07190, AT1G07330, AT1G07500, AT1G07520, AT1G07560, AT1G07710, AT1G07747, AT1G07850, AT1G07920, AT1G08040, AT1G08110, AT1G08125, AT1G08160, AT1G08340, AT1G08790, AT1G08800, AT1G08890, AT1G08910, AT1G09010, AT1G09110, AT1G09170, AT1G09176, AT1G09300,
AT1G09370, AT1G09400, AT1G09580, AT1G09650, AT1G09660, AT1G09680, AT1G09794, AT1G09820, AT1G09880, AT1G09920, AT1G10040, AT1G10090, AT1G10110, AT1G10180, AT1G10190, AT1G10220, AT1G10340, AT1G10380, AT1G10385, AT1G10390, AT1G10400, AT1G10417, AT1G10455, AT1G10490, AT1G10530,
AT1G10610, AT1G10690, AT1G10750, AT1G10790, AT1G10810, AT1G10820, AT1G10880, AT1G10980, AT1G11070, AT1G11090, AT1G11100, AT1G11110, AT1G11145, AT1G11160, AT1G11170, AT1G11200, AT1G11230, AT1G11265, AT1G11362, AT1G11380, AT1G11410, AT1G11440, AT1G11520, AT1G11608, AT1G11620,
AT1G11670, AT1G11700, AT1G11770, AT1G11803, AT1G11810, AT1G11860, AT1G11960, AT1G11990, AT1G12000, AT1G12080, AT1G12150, AT1G12170, AT1G12180, AT1G12211, AT1G12230, AT1G12244, AT1G12290, AT1G12320, AT1G12330, AT1G12390, AT1G12500, AT1G12600, AT1G12650, AT1G12730, AT1G12810,
AT1G12845, AT1G12855, AT1G12870, AT1G12938, AT1G12960, AT1G13130, AT1G13195, AT1G13200, AT1G13310, AT1G13360, AT1G13370, AT1G13380, AT1G13410, AT1G13470, AT1G13500, AT1G13540, AT1G13605, AT1G13609, AT1G13610, AT1G13630, AT1G13640, AT1G13670, AT1G13755, AT1G13840, AT1G13920,
AT1G13930, AT1G13970, AT1G14040, AT1G14048, AT1G14120, AT1G14200, AT1G14210, AT1G14240, AT1G14250, AT1G14260, AT1G14270, AT1G14300, AT1G14330, AT1G14340, AT1G14390, AT1G14518, AT1G14670, AT1G14686, AT1G14710, AT1G14780, AT1G14890, AT1G14910, AT1G14940, AT1G14970, AT1G15290,
AT1G15350, AT1G15385, AT1G15450, AT1G15560, AT1G15670, AT1G15760, AT1G15850, AT1G15860, AT1G16170, AT1G16225, AT1G16480, AT1G16500, AT1G16510, AT1G16515, AT1G16520, AT1G16560, AT1G16650, AT1G16680, AT1G16705, AT1G16760, AT1G16770, AT1G16858, AT1G16860, AT1G16905, AT1G16940,
AT1G16950, AT1G17130, AT1G17160, AT1G17270, AT1G17300, AT1G17340, AT1G17345, AT1G17400, AT1G17430, AT1G17620, AT1G17744, AT1G17780, AT1G17820, AT1G17910, AT1G18191, AT1G18382, AT1G18390, AT1G18410, AT1G18470, AT1G18490, AT1G18610, AT1G18700, AT1G18810, AT1G18960, AT1G19020,
AT1G19160, AT1G19170, AT1G19200, AT1G19230, AT1G19240, AT1G19260, AT1G19320, AT1G19340, AT1G19390, AT1G19400, AT1G19420, AT1G19540, AT1G19560, AT1G19600, AT1G19620, AT1G19710, AT1G19720, AT1G19740, AT1G19810, AT1G19835, AT1G19840, AT1G19900, AT1G20030, AT1G20070, AT1G20100,
AT1G20120, AT1G20180, AT1G20240, AT1G20270, AT1G20320, AT1G20360, AT1G20490, AT1G20500, AT1G20520, AT1G20530, AT1G20540, AT1G20550, AT1G20720, AT1G20740, AT1G20750, AT1G20790, AT1G20795, AT1G20920, AT1G20925, AT1G21000, AT1G21080, AT1G21090, AT1G21220, AT1G21260, AT1G21330,
AT1G21340, AT1G21400, AT1G21440, AT1G21470, AT1G21480, AT1G21510, AT1G21528, AT1G21529, AT1G21630, AT1G21651, AT1G21660, AT1G21695, AT1G21738, AT1G21790, AT1G21950, AT1G21975, AT1G22060, AT1G22160, AT1G22200, AT1G22230, AT1G22290, AT1G22350, AT1G22420, AT1G22430, AT1G22440,
AT1G22460, AT1G22480, AT1G22490, AT1G22570, AT1G22580, AT1G22600, AT1G22660, AT1G22670, AT1G22700, AT1G22860, AT1G23000, AT1G23030, AT1G23037, AT1G23040, AT1G23050, AT1G23052, AT1G23070, AT1G23130, AT1G23149, AT1G23150, AT1G23180, AT1G23200, AT1G23205, AT1G23230, AT1G23240,
AT1G23250, AT1G23270, AT1G23390, AT1G23410, AT1G23460, AT1G23510, AT1G23520, AT1G23560, AT1G23570, AT1G23710, AT1G23724, AT1G23830, AT1G23850, AT1G24062, AT1G24110, AT1G24145, AT1G24212, AT1G24220, AT1G24230, AT1G24250, AT1G24310, AT1G24320, AT1G24420, AT1G24430, AT1G24485,
AT1G24530, AT1G24575, AT1G24580, AT1G25240, AT1G25260, AT1G25300, AT1G25400, AT1G25480, AT1G25520, AT1G25550, AT1G25570, AT1G25988, AT1G26140, AT1G26200, AT1G26270, AT1G26390, AT1G26410, AT1G26420, AT1G26430, AT1G26450, AT1G26610, AT1G26620, AT1G26640, AT1G26680, AT1G26690,
AT1G26710, AT1G26720, AT1G26730, AT1G26790, AT1G26800, AT1G26850, AT1G26911, AT1G26930, AT1G26970, AT1G26990, AT1G27000, AT1G27008, AT1G27040, AT1G27050, AT1G27070, AT1G27090, AT1G27160, AT1G27170, AT1G27213, AT1G27260, AT1G27270, AT1G27285, AT1G27290, AT1G27385, AT1G27480,
AT1G27570, AT1G27670, AT1G27690, AT1G27710, AT1G27820, AT1G27850, AT1G27860, AT1G27890, AT1G27930, AT1G27990, AT1G28000, AT1G28020, AT1G28030, AT1G28090, AT1G28100, AT1G28120, AT1G28160, AT1G28180, AT1G28190, AT1G28250, AT1G28260, AT1G28281, AT1G28323, AT1G28327, AT1G28570,
AT1G28600, AT1G28610, AT1G28620, AT1G28650, AT1G28660, AT1G28685, AT1G28690, AT1G28700, AT1G28720, AT1G28860, AT1G29010, AT1G29020, AT1G29025, AT1G29060, AT1G29080, AT1G29090, AT1G29100, AT1G29110, AT1G29140, AT1G29200, AT1G29240, AT1G29320, AT1G29450, AT1G29460, AT1G29475,
AT1G29520, AT1G29560, AT1G29570, AT1G29580, AT1G29630, AT1G29640, AT1G29660, AT1G29715, AT1G29720, AT1G29730, AT1G29740, AT1G29840, AT1G30050, AT1G30080, AT1G30130, AT1G30170, AT1G30180, AT1G30190, AT1G30200, AT1G30250, AT1G30260, AT1G30282, AT1G30310, AT1G30320, AT1G30440,
AT1G30590, AT1G30670, AT1G30710, AT1G30720, AT1G30750, AT1G30757, AT1G30760, AT1G30780, AT1G30790, AT1G30795, AT1G30820, AT1G30830, AT1G30845, AT1G30860, AT1G30910, AT1G30925, AT1G30930, AT1G30935, AT1G30940, AT1G30945, AT1G31030, AT1G31050, AT1G31072, AT1G31080, AT1G31093,
AT1G31240, AT1G31300, AT1G31310, AT1G31319, AT1G31335, AT1G31390, AT1G31450, AT1G31490, AT1G31530, AT1G31550, AT1G31620, AT1G31670, AT1G31720, AT1G31730, AT1G31760, AT1G31772, AT1G31850, AT1G31870, AT1G31935, AT1G31960, AT1G31990, AT1G32020, AT1G32030, AT1G32160, AT1G32250,
AT1G32390, AT1G32415, AT1G32460, AT1G32470, AT1G32680, AT1G32700, AT1G32780, AT1G32820, AT1G32860, AT1G32880, AT1G32890, AT1G32910, AT1G32920, AT1G32930, AT1G32970, AT1G32980, AT1G33000, AT1G33010, AT1G33020, AT1G33030, AT1G33090, AT1G33170, AT1G33220, AT1G33290, AT1G33320,
AT1G33350, AT1G33415, AT1G33440, AT1G33475, AT1G33490, AT1G33530, AT1G33670, AT1G33700, AT1G33709, AT1G33710, AT1G33750, AT1G33813, AT1G33820, AT1G33890, AT1G33910, AT1G33925, AT1G33930, AT1G33950, AT1G33970, AT1G34030, AT1G34042, AT1G34046, AT1G34050, AT1G34060, AT1G34070,
AT1G34100, AT1G34110, AT1G34160, AT1G34420, AT1G34470, AT1G34490, AT1G34500, AT1G34520, AT1G34530, AT1G34575, AT1G34580, AT1G35050, AT1G35120, AT1G35170, AT1G35183, AT1G35200, AT1G35220, AT1G35270, AT1G35330, AT1G35340, AT1G35350, AT1G35360, AT1G35370, AT1G35420, AT1G35465,
AT1G35535, AT1G35570, AT1G35590, AT1G35740, AT1G35780, AT1G35820, AT1G35830, AT1G35870, AT1G35900, AT1G36010, AT1G36060, AT1G36070, AT1G36110, AT1G36140, AT1G36185, AT1G36210, AT1G36220, AT1G36260, AT1G36300, AT1G36320, AT1G36360, AT1G36406, AT1G36490, AT1G36580, AT1G36630,
AT1G36650, AT1G36730, AT1G36732, AT1G36770, AT1G36880, AT1G36936, AT1G36980, AT1G37113, AT1G38185, AT1G38430, AT1G38440, AT1G40104, AT1G40470, AT1G41760, AT1G41835, AT1G42120, AT1G42240, AT1G42300, AT1G42350, AT1G42420, AT1G42480, AT1G42610, AT1G42700, AT1G42924, AT1G42960,
AT1G43000, AT1G43010, AT1G43020, AT1G43030, AT1G43040, AT1G43140, AT1G43502, AT1G43570, AT1G43580, AT1G43600, AT1G43610, AT1G43630, AT1G43666, AT1G43667, AT1G43730, AT1G43781, AT1G43810, AT1G43820, AT1G43835, AT1G43895, AT1G43910, AT1G43940, AT1G44020, AT1G44080, AT1G44120,
AT1G44130, AT1G44224, AT1G44382, AT1G44414, AT1G44542, AT1G44760, AT1G44790, AT1G44830, AT1G44970, AT1G45063, AT1G45120, AT1G45238, AT1G45545, AT1G45688, AT1G46336, AT1G46840, AT1G47278, AT1G47340, AT1G47380, AT1G47389, AT1G47520, AT1G47530, AT1G47570, AT1G47610, AT1G47625,
AT1G47680, AT1G47705, AT1G47885, AT1G47920, AT1G47940, AT1G47946, AT1G48220, AT1G48230, AT1G48250, AT1G48280, AT1G48400, AT1G48405, AT1G48422, AT1G48450, AT1G48510, AT1G48530, AT1G48540, AT1G48598, AT1G48610, AT1G48640, AT1G48670, AT1G48730, AT1G48745, AT1G48780, AT1G48810,
AT1G48830, AT1G48870, AT1G48950, AT1G48953, AT1G48980, AT1G49032, AT1G49050, AT1G49110, AT1G49200, AT1G49250, AT1G49280, AT1G49350, AT1G49390, AT1G49450, AT1G49500, AT1G49550, AT1G49560, AT1G49750, AT1G49840, AT1G49900, AT1G49960, AT1G49975, AT1G49990, AT1G50020, AT1G50040,
AT1G50070, AT1G50100, AT1G50120, AT1G50190, AT1G50210, AT1G50220, AT1G50280, AT1G50380, AT1G50390, AT1G50450, AT1G50470, AT1G50575, AT1G50580, AT1G50630, AT1G50680, AT1G50730, AT1G50790, AT1G50870, AT1G50930, AT1G50970, AT1G50980, AT1G51000, AT1G51050, AT1G51355, AT1G51410,
AT1G51440, AT1G51540, AT1G51650, AT1G51750, AT1G51790, AT1G51802, AT1G51805, AT1G51810, AT1G51830, AT1G51840, AT1G51860, AT1G51870, AT1G51890, AT1G51900, AT1G51980, AT1G52050, AT1G52060, AT1G52110, AT1G52140, AT1G52190, AT1G52200, AT1G52210, AT1G52315, AT1G52320, AT1G52343,
AT1G52415, AT1G52430, AT1G52450, AT1G52460, AT1G52490, AT1G52540, AT1G52550, AT1G52560, AT1G52610, AT1G52620, AT1G52660, AT1G52696, AT1G52780, AT1G52820, AT1G52857, AT1G52860, AT1G52910, AT1G53010, AT1G53050, AT1G53070, AT1G53163, AT1G53180, AT1G53250, AT1G53290, AT1G53330,
AT1G53370, AT1G53430, AT1G53440, AT1G53530, AT1G53543, AT1G53550, AT1G53610, AT1G53625, AT1G53635, AT1G53640, AT1G53660, AT1G53760, AT1G53780, AT1G53820, AT1G53930, AT1G54010, AT1G54035, AT1G54070, AT1G54095, AT1G54200, AT1G54230, AT1G54280, AT1G54300, AT1G54410, AT1G54440,
AT1G54550, AT1G54600, AT1G54640, AT1G54740, AT1G54790, AT1G54930, AT1G54950, AT1G55030, AT1G55035, AT1G55050, AT1G55070, AT1G55175, AT1G55210, AT1G55240, AT1G55265, AT1G55360, AT1G55430, AT1G55440, AT1G55460, AT1G55550, AT1G55615, AT1G55680, AT1G55700, AT1G55760, AT1G55770,
AT1G55830, AT1G55880, AT1G55930, AT1G56030, AT1G56040, AT1G56060, AT1G56080, AT1G56090, AT1G56120, AT1G56145, AT1G56150, AT1G56210, AT1G56230, AT1G56242, AT1G56270, AT1G56300, AT1G56380, AT1G56400, AT1G56555, AT1G56612, AT1G56670, AT1G56675, AT1G56710, AT1G56720, AT1G57550,
AT1G57565, AT1G57580, AT1G57600, AT1G57610, AT1G57630, AT1G57690, AT1G57720, AT1G57760, AT1G57770, AT1G57780, AT1G57790, AT1G57810, AT1G57850, AT1G58040, AT1G58055, AT1G58060, AT1G58090, AT1G58120, AT1G58122, AT1G58170, AT1G58225, AT1G58230, AT1G58245, AT1G58265, AT1G58310,
AT1G58602, AT1G59453, AT1G59550, AT1G59630, AT1G59660, AT1G59710, AT1G59740, AT1G59790, AT1G59835, AT1G59850, AT1G59865, AT1G60010, AT1G60060, AT1G60095, AT1G60110, AT1G60150, AT1G60160, AT1G60240, AT1G60300, AT1G60320, AT1G60340, AT1G60380, AT1G60420, AT1G60460, AT1G60520,
AT1G60525, AT1G60590, AT1G60640, AT1G60700, AT1G60740, AT1G60750, AT1G60783, AT1G60900, AT1G60995, AT1G61050, AT1G61105, AT1G61200, AT1G61240, AT1G61260, AT1G61330, AT1G61350, AT1G61360, AT1G61460, AT1G61575, AT1G61600, AT1G61610, AT1G61640, AT1G61660, AT1G61667, AT1G61730,
AT1G61740, AT1G61795, AT1G61860, AT1G61880, AT1G61890, AT1G61960, AT1G62045, AT1G62090, AT1G62120, AT1G62130, AT1G62170, AT1G62290, AT1G62301, AT1G62320, AT1G62333, AT1G62420, AT1G62480, AT1G62520, AT1G62650, AT1G62660, AT1G62690, AT1G62760, AT1G62766, AT1G62780, AT1G62820,
AT1G62840, AT1G62863, AT1G62870, AT1G62880, AT1G62950, AT1G62970, AT1G62981, AT1G63010, AT1G63100, AT1G63170, AT1G63190, AT1G63205, AT1G63220, AT1G63240, AT1G63295, AT1G63300, AT1G63310, AT1G63340, AT1G63350, AT1G63430, AT1G63530, AT1G63540, AT1G63550, AT1G63570, AT1G63600,
AT1G63630, AT1G63640, AT1G63720, AT1G63740, AT1G63750, AT1G63770, AT1G63850, AT1G63855, AT1G63920, AT1G63950, AT1G63980, AT1G64020, AT1G64035, AT1G64065, AT1G64107, AT1G64255, AT1G64270, AT1G64290, AT1G64295, AT1G64300, AT1G64540, AT1G64625, AT1G64680, AT1G64800, AT1G64830,
AT1G64890, AT1G65010, AT1G65110, AT1G65120, AT1G65130, AT1G65140, AT1G65150, AT1G65160, AT1G65170, AT1G65200, AT1G65230, AT1G65295, AT1G65342, AT1G65483, AT1G65484, AT1G65560, AT1G65570, AT1G65690, AT1G65710, AT1G65780, AT1G65810, AT1G65830, AT1G65875, AT1G65920, AT1G65940,
AT1G65990, AT1G66010, AT1G66060, AT1G66110, AT1G66130, AT1G66210, AT1G66250, AT1G66360, AT1G66420, AT1G66430, AT1G66450, AT1G66500, AT1G66540, AT1G66620, AT1G66660, AT1G66780, AT1G66800, AT1G66820, AT1G66830, AT1G66855, AT1G66860, AT1G66870, AT1G66900, AT1G66920, AT1G66940,
AT1G66990, AT1G67000, AT1G67020, AT1G67035, AT1G67050, AT1G67105, AT1G67120, AT1G67130, AT1G67240, AT1G67270, AT1G67328, AT1G67340, AT1G67410, AT1G67455, AT1G67510, AT1G67520, AT1G67570, AT1G67645, AT1G67850, AT1G67855, AT1G67856, AT1G67865, AT1G67870, AT1G67910, AT1G67950,
AT1G68110, AT1G68140, AT1G68200, AT1G68220, AT1G68250, AT1G68410, AT1G68470, AT1G68490, AT1G68526, AT1G68552, AT1G68568, AT1G68620, AT1G68650, AT1G68660, AT1G68730, AT1G68735, AT1G68780, AT1G68810, AT1G68820, AT1G68845, AT1G68850, AT1G68872, AT1G68970, AT1G68980, AT1G69030,
AT1G69070, AT1G69110, AT1G69160, AT1G69190, AT1G69252, AT1G69420, AT1G69430, AT1G69460, AT1G69485, AT1G69523, AT1G69570, AT1G69572, AT1G69580, AT1G69630, AT1G69680, AT1G69790, AT1G69840, AT1G69860, AT1G69990, AT1G70110, AT1G70120, AT1G70200, AT1G70250, AT1G70350, AT1G70390,
AT1G70420, AT1G70430, AT1G70518, AT1G70550, AT1G70600, AT1G70630, AT1G70640, AT1G70720, AT1G70750, AT1G70770, AT1G70780, AT1G70782, AT1G70790, AT1G70820, AT1G70880, AT1G70960, AT1G70970, AT1G71000, AT1G71015, AT1G71020, AT1G71140, AT1G71280, AT1G71350, AT1G71360, AT1G71370,
AT1G71410, AT1G71690, AT1G71710, AT1G71740, AT1G71940, AT1G71980, AT1G72090, AT1G72131, AT1G72140, AT1G72180, AT1G72200, AT1G72220, AT1G72230, AT1G72270, AT1G72290, AT1G72410, AT1G72430, AT1G72460, AT1G72480, AT1G72490, AT1G72500, AT1G72510, AT1G72590, AT1G72620, AT1G72760,
AT1G72800, AT1G73040, AT1G73160, AT1G73170, AT1G73180, AT1G73320, AT1G73340, AT1G73440, AT1G73480, AT1G73490, AT1G73530, AT1G73630, AT1G73760, AT1G73850, AT1G73860, AT1G73875, AT1G73950, AT1G74010, AT1G74240, AT1G74320, AT1G74360, AT1G74440, AT1G74448, AT1G74530, AT1G74545,
AT1G74640, AT1G74680, AT1G74800, AT1G74820, AT1G74830, AT1G74860, AT1G74870, AT1G74940, AT1G75070, AT1G75090, AT1G75230, AT1G75260, AT1G75280, AT1G75290, AT1G75370, AT1G75460, AT1G75510, AT1G75530, AT1G75570, AT1G75580, AT1G75590, AT1G75600, AT1G75640, AT1G75710, AT1G75730,
AT1G75760, AT1G75800, AT1G75860, AT1G75960, AT1G75980, AT1G76050, AT1G76210, AT1G76240, AT1G76250, AT1G76270, AT1G76280, AT1G76290, AT1G76360, AT1G76370, AT1G76580, AT1G76590, AT1G76630, AT1G76705, AT1G76780, AT1G76870, AT1G76892, AT1G76920, AT1G76940, AT1G76965, AT1G76970,
AT1G77010, AT1G77095, AT1G77190, AT1G77200, AT1G77260, AT1G77480, AT1G77530, AT1G77580, AT1G77660, AT1G77730, AT1G77770, AT1G77790, AT1G77885, AT1G77890, AT1G77932, AT1G77940, AT1G77960, AT1G78010, AT1G78030, AT1G78040, AT1G78070, AT1G78095, AT1G78110, AT1G78140, AT1G78230,
AT1G78280, AT1G78400, AT1G78500, AT1G78520, AT1G78620, AT1G78640, AT1G78720, AT1G78820, AT1G78865, AT1G78940, AT1G78990, AT1G79030, AT1G79120, AT1G79130, AT1G79150, AT1G79190, AT1G79245, AT1G79390, AT1G79470, AT1G79480, AT1G79520, AT1G79570, AT1G79620, AT1G79630, AT1G79640,
AT1G79770, AT1G79915, AT1G80040, AT1G80120, AT1G80150, AT1G80250, AT1G80290, AT1G80320, AT1G80380, AT1G80450, AT1G80520, AT1G80540, AT1G80580, AT1G80620, AT1G80745, AT1G80831, AT1G80850, AT1G80940, AT1G80960, AT2G01023, AT2G01031, AT2G01220, AT2G01275, AT2G01360, AT2G01372,
AT2G01440, AT2G01460, AT2G01560, AT2G01600, AT2G01667, AT2G01710, AT2G01810, AT2G01818, AT2G01840, AT2G01870, AT2G01900, AT2G01920, AT2G02030, AT2G02050, AT2G02060, AT2G02170, AT2G02370, AT2G02400, AT2G02570, AT2G02660, AT2G02720, AT2G02770, AT2G02780, AT2G02830, AT2G02880,
AT2G02890, AT2G02960, AT2G03010, AT2G03100, AT2G03110, AT2G03200, AT2G03250, AT2G03270, AT2G03330, AT2G03460, AT2G03500, AT2G03505, AT2G03550, AT2G03667, AT2G03740, AT2G03750, AT2G03810, AT2G03913, AT2G03915, AT2G03958, AT2G03970, AT2G03972, AT2G03980, AT2G03990, AT2G04035,
AT2G04036, AT2G04110, AT2G04170, AT2G04220, AT2G04250, AT2G04260, AT2G04300, AT2G04500, AT2G04510, AT2G04580, AT2G04720, AT2G04760, AT2G04790, AT2G04810, AT2G04850, AT2G04920, AT2G04925, AT2G04930, AT2G04940, AT2G05020, AT2G05060, AT2G05082, AT2G05090, AT2G05110, AT2G05120,
AT2G05160, AT2G05200, AT2G05280, AT2G05310, AT2G05320, AT2G05330, AT2G05350, AT2G05360, AT2G05420, AT2G05430, AT2G05518, AT2G05580, AT2G05590, AT2G05635, AT2G05642, AT2G05715, AT2G05730, AT2G05750, AT2G05760, AT2G05786, AT2G05812, AT2G05820, AT2G05830, AT2G05910, AT2G05920,
AT2G05960, AT2G05970, AT2G06025, AT2G06060, AT2G06240, AT2G06260, AT2G06560, AT2G06840, AT2G06845, AT2G06885, AT2G06890, AT2G06908, AT2G06910, AT2G06920, AT2G06922, AT2G06930, AT2G06950, AT2G06985, AT2G07020, AT2G07130, AT2G07150, AT2G07210, AT2G07213, AT2G07510, AT2G07530,
AT2G07540, AT2G07550, AT2G07635, AT2G07640, AT2G07720, AT2G07788, AT2G07811, AT2G09795, AT2G09860, AT2G09870, AT2G10120, AT2G10220, AT2G10253, AT2G10260, AT2G10265, AT2G10340, AT2G10430, AT2G10440, AT2G10450, AT2G10520, AT2G10530, AT2G10589, AT2G10610, AT2G10617, AT2G10710,
AT2G10800, AT2G10990, AT2G11010, AT2G11190, AT2G11220, AT2G11235, AT2G11350, AT2G11460, AT2G11623, AT2G11640, AT2G11660, AT2G11891, AT2G11950, AT2G11970, AT2G12040, AT2G12320, AT2G12325, AT2G12400, AT2G12405, AT2G12461, AT2G12630, AT2G12646, AT2G12650, AT2G12770, AT2G12890,
AT2G13080, AT2G13090, AT2G13116, AT2G13146, AT2G13150, AT2G13240, AT2G13274, AT2G13310, AT2G13335, AT2G13460, AT2G13463, AT2G13500, AT2G13580, AT2G13590, AT2G13623, AT2G13700, AT2G13706, AT2G13850, AT2G13990, AT2G14060, AT2G14090, AT2G14180, AT2G14190, AT2G14200, AT2G14255,
AT2G14415, AT2G14430, AT2G14440, AT2G14500, AT2G14510, AT2G14535, AT2G14550, AT2G14690, AT2G14692, AT2G14700, AT2G14790, AT2G14810, AT2G14830, AT2G14835, AT2G14840, AT2G14880, AT2G14910, AT2G15045, AT2G15120, AT2G15130, AT2G15140, AT2G15250, AT2G15300, AT2G15325, AT2G15327,
AT2G15330, AT2G15580, AT2G15630, AT2G15640, AT2G15730, AT2G15740, AT2G15760, AT2G15815, AT2G15830, AT2G15840, AT2G15850, AT2G16050, AT2G16220, AT2G16230, AT2G16270, AT2G16310, AT2G16360, AT2G16367, AT2G16380, AT2G16405, AT2G16420, AT2G16460, AT2G16520, AT2G16530, AT2G16580
